HSF2 (heat shock transcription factor 2)
Homo sapiens, ChEA3 tissue library, heart

Content: genes co-expressed with the factor in samples of this tissue

Co-expressed genes (300):
RCHY1, MRPL50, ARL14EP, KLHDC2, ANKRD46, DUS4L, GNPAT, PSMC6, ANKMY2, CLPX, TOMM70, SLC25A40, TMEM126B, ZNF542P, ATAD1, NAA30, PAIP1, COA5, LYPLA1, SNRNP48, SUB1, PMPCB, FAM217B, SCCPDH, AGL,
HSDL1, PCCA, ZNF302, UFL1, LANCL1, PRDX3, EPM2AIP1, LZIC, PPP2CA, NADK2, RRP15, FASTKD2, PPP2R5A, UBR7, ARL5A, RNF146, CIAO2A, COMMD10, IFTAP, EID1, CASD1, MED7, KBTBD3, DZIP3, ZFAND6,
BKGD, ATP5F1A, TADA1, WDSUB1, DNAJC21, QRSL1, COPS4, HDIP1, PPP1CC, MMUT, PHF10, LAMTOR3, PDSS2, POPDC3, RPF1, RBM18, FAM76A, CBR4, RAD1, ARMC1, RAVER2, MAP2K4, PPP2R5C, PNPLA8, OXR1,
NDUFB5, FH, PEX2, MRPS35, XPA, C2orf68, LRPPRC, SMIM30, MFF, FMR1, NDUFAF5, DHX32, VAPA, DNAJC28, LRRC40, IMMP1L, GUF1, MRPS30, YIPF6, PPP1CB, HACD1, PEX13, PPP2R3C, GGPS1, KIAA1143,
MRPL32, MLF1, MTERF2, PEX19, C11orf58, RCOR3, SDHAF3, MDH1, MRPS27, ING3, MAP10, ZBED8L, DLAT, RMDN1, GPBP1, FASTKD1, TTC32, TCAIM, TIGD7, TMEM170B, ZNF181, ARMC8, MED21, CEP70, BZW2,
FBXO21, SMIM19, ACTR6, UBE2D3, ABHD13, ERMP1, PPP1R3D, FBXO3, ZNF684, LYRM2, MTARC2, EIF2A, TEFM, FBXL17, CAB39L, PPP2R3A, HMGN3, PDIK1L, NECAB1, CFAP418, YAF2, SLC30A9, DCTN6, ZNF271P, ABCD3,
TMEM106B, PJA2, USP46, RANBP6, WASL, CCDC121, LDHB, RPAP3, TPMT, COG5, CPNE3, TRPC1, RIC8B, TTF1, RAB4A, VDAC2, OPA1, SLC25A46, TRMT1L, CISD1, HPF1, DDX1, SRRD, GCFC2, DNAJC18,
AP5M1, KBTBD7, PLCXD3, NMD3, PCMTD2, FPGT, TRMT10C, C9orf72, ATE1, VPS35, CRIPT, TAF7, MRPL1, NDUFA5, ELF2, PIGP, NDFIP2, SEPSECS, HOMER1, HAT1, RLIG1, ATG4C, UBA3, MEF2A, RDH14,
ASCC1, SMIM13, VPS36, PRXL2A, NDUFAF4, APOOL, METAP1, COPS5, FKBP3, CCDC43, APPL1, ELMOD2, SLC25A36, ZCCHC10, IPO7, LRRC28, ACSS3, EFHC2, ATP1B1, ERGIC2, HDHD2, HIGD1A, PPID, TAF11, SLAIN1,
ATL2, LPAR3, LIAS, CYP2R1, POLR2B, ESRRG, TMEM50B, GRSF1, TMEM245, LYSMD1, TARS3, MKRN2, RPRD1B, SCO1, SFXN4, SUPT7L, MTRF1, TMEM242, TMEM69, ZNF770, KPNA3, SFR1, LIN52, BIVM, ZC2HC1A,
CYP39A1, SETDB2, CAP2, TRIM23, KBTBD2, CLDND1, PDHB, PTCD2, EMC2, PANK1, NIPSNAP2, ATP5PB, GTPBP8, SKA2, NKIRAS1, TSPAN12, SMAP1, COA1, SIKE1, MTX2, MTNAP1, TRMT13, ACTR8, TSLIG3B, TAF9B,
LYSMD3, PABIR1, PRMT3, MICU2, RAB12, ATG5, MITF, FANCL, ZNF204P, DPH6, ZFYVE16, PDLIM5, SMPX, CEP57, PPP4R3A, AGO4, VPS45, MTMR9, MARCHF6, AUH, ABRAXAS2, PLN, LIN9, TM2D1, RCBTB1
